Organism: Escherichia coli K-12
Source: Gene Ontology annotations
Aspect: biological process
Evidence codes: NAS non-traceable author statement; TAS traceable author statement

Genes annotated directly (4):
- hisJ (histidine ABC transporter periplasmic binding protein): involved in, NAS PMID:8995374
- hisM (lysine/arginine/ornithine ABC transporter/histidine ABC transporter, membrane subunit HisM): involved in, NAS PMID:8995374
- hisQ (lysine/arginine/ornithine ABC transporter/histidine ABC transporter, membrane subunit HisQ): acts upstream of or within, TAS PMID:6449635 | involved in, NAS PMID:8995374
- hisP (lysine/arginine/ornithine ABC transporter/histidine ABC transporter, ATP binding subunit): acts upstream of or within, TAS PMID:6449635 | involved in, NAS PMID:8995374

Complexes and other annotated entities (1):
- Histidine ABC transporter complex: involved in, NAS PMID:8995374

GO term: L-histidine import across plasma membrane
The directed movement of L-histidine from outside of a cell, across the plasma membrane and into the cytosol.
Identifier: GO:1903810
Synonyms: L-histidine import into cell
Parent terms: is a L-histidine transmembrane transport; is a amino acid import across plasma membrane
